# ZNF696 (zinc finger protein 696)

Organism: Homo sapiens
Source: ChEA3 tissue library, cervix
Content: genes co-expressed with the factor in samples of this tissue

Co-expressed genes (300):
FBXW9, MPP3, WDR4, MTG1, TRMT2A, ZNF446, FBXO46, DPH7, ZNF575, TRMU, ARHGAP39, PPRC1, MYBBP1A, MYO19, SLC2A8, MZF1, SPRN, ACAD9, FBXL6, ZFYVE27, ZNF707, RCC2P4, CEP72, RECQL5, ARHGEF17,
STAG3L5P, CCDC57, CCNL2, ZNF324, GGN, ENOSF1, DRG2, ASPSCR1, MUS81, DGCR8, RP11-497H16.5, CAPN10, WDR27, FANCA, SCRIB, FBXO17, MICAL3, RECQL4, TRAF4, MARCKSL1P1, TMEM234, RP5-979D14.1, DDX12P, RNF207, AC093838.4,
NECAB3, DZIP1L, FBF1, LAMA5, RP11-958N24.1, C22orf15, DUS3L, CAMKK1, DDX11, ACBD4, CPSF1, CSPP1, CES3, LRP5L, TELO2, NUP85, POLE, SNX18P1Y, APBB3, POLG, TANC1, LRRC14, TEPSIN, AC018463.4, RP11-451F14.1,
RHBDD3, HELLS, TYRO3P, LZTR1, ERCC3, AKR7A2P1, GPAA1, LONRF3, ATAD3B, KNOP1P2, TMPRSS9, TMEM44, INPP5E, ASXL1, CTPS1, SMG1, SMG1P3, CLUH, MRI1, LRRC41, SH3GLB2, RP11-39E3.4, GAPDHP61, FAAP100, ATRIP,
AL356585.1, AL356585.2, CARNS1, SNAPC4, TAMM41, SLC7A5P1, ESYT3, CH17-431G21.1, PDHA1P1, WDR33, TOP3B, MRM1, RP11-592P9.3, ARHGEF4, GSTM3P2, SSC4D, PCNX3, ESPL1, PHLPP2, DDX39B, SRSF2, RP11-22B23.1, RGL4, CPLANE1, SMG1P2,
RP11-420K10.1, TYSND1, GAPDHP51, CYBC1, RTL10, HSD17B1, ENO1P3, PNPLA3, DHX30, MDN1, ZBTB48, GTPBP2, ZXDC, PGAM1P11, SEC13P1, NDUFA9P1, GPR135, PDCD11, GPT, PATZ1, TICRR, NR2C2, HERC2P9, RP11-173G21.1, AP000347.2,
DHX34, TATDN2P2, OGT, HERC2P3, RP11-452G18.1, TOP3A, CDAN1, CHCHD4P5, AC138969.4, CREBZF, RP11-193I22.2, PKD1, DPY19L2P3, HERC2P2, ANKS3, RP11-680L20.1, TBC1D10C, SLC7A6, RP11-974F13.5, AL589743.1, PHF12, ZFTRAF1, PRELID1P3, NDOR1, AP004290.1,
SPPL2B, AARS2, PRAP1, OBSCN, TSEN54, RP11-956A19.1, RBM22P4, CLDN20, ZNF512B, MAPK8IP3, MCM5, PCNX1, KCNK5, TRMT1, TBCD, DDX51, EEF1D, PHB1P19, RCOR3, HES4, MAN2C1, ZNF500, RP11-767L7.1, PLEKHG4, RIMKLB,
NPLOC4, PYCR3, TAS2R15P, ESRP2, PCNT, RP11-775J23.2, RP11-39E3.5, TRIM65, RP11-491H9.3, PLEC, RYKP1, AP000769.1, MTHFD1L, RP4-728D4.3, RP11-98J23.1, SLC29A2, CABIN1, RP11-436M15.1, OXLD1, ZNF335, ATXN2, PKD1P1, BBS5, GOLGA8B, RP11-30L15.4,
POLQ, SPIN3, QTRT1, ZNF324B, GLTPD2, AP004289.1, PDE10A, CAD, NPHP4, AC005042.2, CTD-2522E6.4, B4GALNT4, DUTP2, TRIM27, VPS26BP1, GNB1L, NAT9, CORO6, MCIDAS, AJM1, HERC2, SNX18P25, HSPBAP1, OBSL1, FNBP4,
RP11-506H20.2, HUWE1, CNTROB, SMG1P4, NEURL1, PILRB, SGSH, SPIN2A, RBM39, RRP7BP, NF1, PITX3, KANSL1, NISCH, POTEC, DDX18P1, GIGYF1, TAS2R4, RP11-211A18.1, SLC16A13, SHARPIN, HMGB3P14, ILF3, YBX3, EIF4A1P8,
CRIPTOP6, SGSM2, RIF1, ADCK5, GAPDHP39, CCDC14, AP004289.2, LIME1, GTPBP3, C19orf25, NPDC1, ZCCHC8, RP11-115A14.1, NFATC2IP, BRD2, SIRT7, UBR4, CTD-2553L13.7, VN2R10P, B3GAT1, YAF2, BTF3P12, TENT4A, CARS1, KRT18P15
